Organism: Homo sapiens
Source: Rat Genome Database disease ontology annotations
Evidence codes: IAGP association of genotype and phenotype

Genes annotated directly (1):
- RTTN (rotatin): IAGP from ClinVar; IAGP from OMIM; IAGP from ClinVar PMID:16199547; 5 more

Disease: Microcephaly, Short Stature, and Polymicrogyria with or without Seizures
MSSP is caused by homozygous or compound heterozygous mutation in the RTTN gene on chromosome 18q22. (OMIM)
Identifier: DOID:9003865
Synonyms: MICROCEPHALIC PRIMORDIAL DWARFISM DUE TO RTTN DEFICIENCY; MICROCEPHALY, SHORT STATURE, AND POLYMICROGYRIA; MSSP; RTTN-RELATED CONDITION; RTTN-RELATED DISORDERS
Parent terms: is a polymicrogyria; is a microcephaly; is a visual epilepsy; is a Growth Disorders; is a Dwarfism
